microRNA set: Crtc1
Species: Mus musculus
Database: miEAA, TransmiR Transcription factors precursor

microRNAs (2):
- mmu-mir-132
- mmu-mir-212
